Disease: Gastrointestinal tract vascular insufficiency
Species: Homo sapiens
Database: DisGeNET, all sources
UMLS: C0156149
Class: Disease or Syndrome

Score 0.1 to 0.3 (3):
ADM, CFH, NPY

Score below 0.1, mostly text-mined (65):
- IL6 (interleukin 6)
- CIRBP (cold inducible RNA binding protein)
- IL10 (interleukin 10)
- TLR4 (toll like receptor 4)
- TNF (tumor necrosis factor)
- XIAP (X-linked inhibitor of apoptosis)
- APOH (apolipoprotein H)
- AQP4 (aquaporin 4)
- CASP3 (caspase 3)
- CD59 (CD59 molecule (CD59 blood group))
- CTNNB1 (catenin beta 1)
- DPP4 (dipeptidyl peptidase 4)
- ACSL4 (acyl-CoA synthetase long chain family member 4)
- GABPA (GA binding protein transcription factor subunit alpha)
- GCG (glucagon)
- GLP1R (glucagon like peptide 1 receptor)
- GOT2 (glutamic-oxaloacetic transaminase 2)
- GTF2H1 (general transcription factor IIH subunit 1)
- HGF (hepatocyte growth factor)
- IL1RN (interleukin 1 receptor antagonist)
- MB (myoglobin)
- MYD88 (MYD88 innate immune signal transduction adaptor)
- NFE2L2 (NFE2 like bZIP transcription factor 2)
- NOS3 (nitric oxide synthase 3)
- PALM (paralemmin)
- ABCB1 (ATP binding cassette subfamily B member 1)
- MAPK8 (mitogen-activated protein kinase 8)
- PTGS2 (prostaglandin-endoperoxide synthase 2)
- PTX3 (pentraxin 3)
- RAG1 (recombination activating 1)
- RELA (RELA proto-oncogene, NF-kB subunit)
- SLC2A1 (solute carrier family 2 member 1)
- SLC5A1 (solute carrier family 5 member 1)
- SYT1 (synaptotagmin 1)
- TAGLN (transgelin)
- TGFB1 (transforming growth factor beta 1)
- THBD (thrombomodulin)
- UBE2I (ubiquitin conjugating enzyme E2 I)
- SUMO1 (small ubiquitin like modifier 1)
- UQCRFS1 (ubiquinol-cytochrome c reductase, Rieske iron-sulfur polypeptide 1)
- SOCS1 (suppressor of cytokine signaling 1)
- RIPK1 (receptor interacting serine/threonine kinase 1)
- NR1I2 (nuclear receptor subfamily 1 group I member 2)
- SQSTM1 (sequestosome 1)
- SOCS3 (suppressor of cytokine signaling 3)
- XPR1 (xenotropic and polytropic retrovirus receptor 1)
- NR1I3 (nuclear receptor subfamily 1 group I member 3)
- KHDRBS1 (KH RNA binding domain containing, signal transduction associated 1)
- RALBP1 (ralA binding protein 1)
- ATG4B (autophagy related 4B cysteine peptidase)
- USP22 (ubiquitin specific peptidase 22)
- SIRT1 (sirtuin 1)
- NUP62 (nucleoporin 62)
- NGDN (neuroguidin)
- NOX4 (NADPH oxidase 4)
- DCTN4 (dynactin subunit 4)
- GORASP1 (golgi reassembly stacking protein 1)
- WNK1 (WNK lysine deficient protein kinase 1)
- RHBDF2 (rhomboid 5 homolog 2)
- EHMT1 (euchromatic histone lysine methyltransferase 1)
- NLRP3 (NLR family pyrin domain containing 3)
- ZGLP1 (zinc finger GATA like protein 1)
- MIR665 (microRNA 665)
- MIR874 (microRNA 874)
- OCLN (occludin)
